# PD225801

Organism: Homo sapiens
Source: Probes & Drugs

Targets (6):
- CA1 (carbonic anhydrase 1): biochemical pActivity 6.62
- LDHB (lactate dehydrogenase B): cellular pActivity 4.96
- CA2 (carbonic anhydrase 2): biochemical pActivity 8.1
- LDHA (lactate dehydrogenase A): biochemical pActivity 5.21
- CA12 (carbonic anhydrase 12): biochemical pActivity 8.26
- CA9 (carbonic anhydrase 9): biochemical pActivity 7.22
